Compound: (2E,4S)-4-ammoniopent-2-enoate
Species: Homo sapiens
Database: Probes & Drugs

Targets (16):
- GABRA1 (gamma-aminobutyric acid type A receptor subunit alpha1): biochemical pActivity 5.46
- GABRA2 (gamma-aminobutyric acid type A receptor subunit alpha2): biochemical pActivity 5.46
- GABRA3 (gamma-aminobutyric acid type A receptor subunit alpha3): biochemical pActivity 5.46
- GABRA4 (gamma-aminobutyric acid type A receptor subunit alpha4): biochemical pActivity 5.46
- GABRA5 (gamma-aminobutyric acid type A receptor subunit alpha5): biochemical pActivity 5.46
- GABRA6 (gamma-aminobutyric acid type A receptor subunit alpha6): biochemical pActivity 5.46
- GABRB1 (gamma-aminobutyric acid type A receptor subunit beta1): biochemical pActivity 5.46
- GABRB2 (gamma-aminobutyric acid type A receptor subunit beta2): biochemical pActivity 5.46
- GABRB3 (gamma-aminobutyric acid type A receptor subunit beta3): biochemical pActivity 5.46
- GABRD (gamma-aminobutyric acid type A receptor subunit delta): biochemical pActivity 5.46
- GABRE (gamma-aminobutyric acid type A receptor subunit epsilon): biochemical pActivity 5.46
- GABRG1 (gamma-aminobutyric acid type A receptor subunit gamma1): biochemical pActivity 5.46
- GABRG2 (gamma-aminobutyric acid type A receptor subunit gamma2): biochemical pActivity 5.46
- GABRG3 (gamma-aminobutyric acid type A receptor subunit gamma3): biochemical pActivity 5.46
- GABRP (gamma-aminobutyric acid type A receptor subunit pi): biochemical pActivity 5.46
- GABRQ (gamma-aminobutyric acid type A receptor subunit theta): biochemical pActivity 5.46
